Organism: Homo sapiens
Source: DSigDB
Evidence: ChEMBL activity

Targets (3):
- OPRD1 (opioid receptor delta 1)
- CYP3A4 (cytochrome P450 family 3 subfamily A member 4): AC50 5011.87 nM; Potency 5011.9 nM
- CYP2D6 (cytochrome P450 family 2 subfamily D member 6 (gene/pseudogene)): AC50 1584.89 nM; Potency 1584.9 nM

Compound: Snc 80
